Gene set: Cancer Stem cell:Gall Bladder
Species: Homo sapiens
Database: Enrichr library CellMarker Augmented 2021
Set type: marker genes of a cell type
Resource: http://biocc.hrbmu.edu.cn/CellMarker/

Genes (93):
ZFP42 ADCY2 POU5F1 CXADR GUCA1A CHST6 APELA CDX4 IGDCC3 NANOG GRID2 CLDN6 LIN28A CRIPTO SEMA6A UNC5D IL17RD CRABP1 PLEKHG4B ECEL1P1 SYT6 PTPRZ1 CALB1 SALL4 DPPA2
PRDM14 B3GALT5 PODXL FOXI3 C1orf94 GAL3ST3 CRYGEP TMEM132B VASH2 SOX2 NES LEFTY2 DNMT3B RND2 RTP1 ACVR2B ZSCAN10 LRRK1 FBN3 SEMA5B FGF4 ZNF423 PREX2 CLDN19 VANGL2
CECR2 PLEKHA5 FGF19 L1TD1 TOX3 AASS TACR3 TERF1 ATXN3 FREM2 ZNF663P MYCN NANOGP8 TRIM71 WNK3 CGNL1 PHC1 LIN28B VRTN CER1 CCDC172 BMPR1A SLC7A3 NMRK2 COL9A1
GDPD2 PCDH11X FRAS1 NLGN4X NR6A1 DPPA4 CA14 SALL3 GDF3 PROM1 FAM124A OTX2 SOX3 FOXH1 HES3 IGSF1 ZIC3 FAM120A2P
